Organism: Drosophila melanogaster
Source: Alliance of Genome Resources curated wild-type expression

Genes expressed here (2):
- Ir7c (Ionotropic receptor 7c): (adult stage, in situ reporter) PMID:35772408
- ppk23 (pickpocket 23): (adult stage, in situ reporter) PMID:33657409

Further genes annotated to more specific terms (1):
Ir25a

Structure: high salt-sensing neuron of labellar taste bristle
Gustatory receptor neuron that innervates a taste bristle of the labellum and responds to high concentrations of cations, including sodium and potassium (Montell, 2021). These neurons can be found innervating short and large sensilla and they express ppk23 (Montell, 2021).
Identifier: FBbt:00052561
Synonyms: cation-sensing GRN of labellum; cation-sensing gustatory receptor neuron of labellum; labellar taste bristle type D gustatory receptor neuron; type D GRN of labellum
Parent terms: is a salt-sensing neuron; is a labellar taste bristle chemosensory neuron; is a high salt/bitter-sensing neuron
Child terms with annotated genes: calcium-sensing neuron of labellar S-type taste bristle (2)
